GRIN3B (Homo sapiens): relations recorded in curated interaction databases

GRIN3B interacts with ABCB9 (BioGRID) [PMID 33961781]; APOD (BioGRID) [PMID 33961781]; ATF1 (BioGRID) [PMID 33961781]; BBLN (BioGRID) [PMID 33961781]; C19orf44 (BioGRID) [PMID 33961781]; CANX (BioGRID) [PMID 33961781]; CGRRF1 (BioGRID) [PMID 33961781]; CIB1 (BioGRID) [PMID 33961781]; DAPK3 (BioGRID) [PMID 33961781]; DLG4 (HPRD) [PMID 7569905]; EDEM2 (BioGRID) [PMID 33961781]; GRIN1 (BioGRID) [PMID 12008020, 14602821]; GRIN2A (BioGRID/HPRD) [PMID 12008020, 14602821]; GRIN3A (BioGRID) [PMID 33961781]; GUCY1B1 (BioGRID) [PMID 33961781]; HLA-DRB1 (BioGRID) [PMID 33961781]; HSPA5 (BioGRID) [PMID 33961781]; LRRFIP2 (BioGRID) [PMID 33961781]; MXRA7 (BioGRID) [PMID 33961781]; NES (BioGRID) [PMID 33961781]; PKD2 (BioGRID) [PMID 33961781]; SPCS1 (BioGRID) [PMID 33961781]; TAX1BP1 (BioGRID) [PMID 33961781]; TPD52 (BioGRID) [PMID 33961781]; TPD52L1 (BioGRID) [PMID 33961781].
GRIN3B interacts with TPD52L2 (BioGRID) [PMID 33961781]; TXNDC11 (BioGRID) [PMID 33961781].